Transcription factor: ZNF146 (zinc finger protein 146)
Species: Homo sapiens
Database: ChEA3 tissue library, ovary
Content: genes co-expressed with the factor in samples of this tissue

Co-expressed genes (300):
ZBTB33, SLC38A1, UBA2, MTPN, RBM27, NAA50, XPO1, TOMM70, CGGBP1, ZNF664, MSH2, NUP205, PRKCI, SP3, FBXO34, FAM20B, PIK3R4, SF3B1, TM9SF3, CANX, HLTF, ZNF260, EIF3M, YTHDF2, GABPA,
SLC25A36, SCYL2, FBXO28, LRPPRC, ZNF770, SERP1, NDC1, RMP64, TASOR2, API5, USP1, RBBP4, XRCC5, ADNP, RYK, ZNF322, MSL2, MTX3, RAB2A, NUCKS1, ZNF148, H3-3A, MOB1A, PPP4R3A, TOMM20,
ZFP62, RIMOC1, TMEM260, TRUB1, CAPRIN1, ZNF644, NCKAP1, TFAM, SLC35A5, ATP2B1, DDX6, ATL2, PPP2R5A, FOXN2, SLC38A2, ZNF572, ZC3H11A, POLR2B, HMG20A, FYTTD1, TXNDC16, SELENOI, ZNF420, SIX4, CSNK2A1,
OPA1, INTS14, PPA1, G3BP1, RAB22A, SRP9, SIKE1, ZMYM4, CFAP97, SLC25A46, CREB1, MAL2, TMPO, ZMYM1, EIF3E, LRRC8D, DESI2, MRPL3, ASNSD1, ITCH, ZBTB1, GTF2A1, RAD21, PDIK1L, YWHAZ,
SLC30A6, SLC71A1, CCNT1, ZNF680, DPY19L4, CBX3, BAG5, THNSL1, UBXN2B, ZNF518A, ZKSCAN8, CTDSPL2, GPBP1L1, TBL1XR1, ACTR2, PDIA3, TWF1, CMTM6, GTF2I, ATXN7L3B, PRDX6, PYURF, AFTPH, SPAST, UBE2E1,
DHX40, EIF3H, PIK3CB, ANKRD28, XPOT, COP1, AGFG1, AZIN1, ALG10B, TRAM1L1, DCLRE1A, THAP12, LMAN1, HNRNPLL, ESRP1, EFR3A, EPRS1, ACTR3, DENND11, RNF138, DCUN1D1, DSG2, DHX15, RNF139, PPP3R1,
LARS1, ZZZ3, POLR2M, OXR1, COPB2, HEATR1, PAIP1, PAWR, ZNF24, ZBTB44, TMEM230, SPG21, ZNF22, ZBTB6, ADAM10, ICE1, SINHCAF, PREPL, UBE2D2, RPL30, GALNT3, TRMT1L, SPTY2D1, PPM1A, SLC30A9,
OR2C3, PURB, CCDC117, KRIT1, BTBD1, AP5M1, MRPS35, ARL5A, U2SURP, PCMTD2, HMGN1, RPL6, LRRC58, WDR48, GDI2, GFM1, STT3B, NBN, UBTD2, WDR89, ZNF543, CUL5, REST, PPP4R2, RAB11FIP2,
CERS6, DARS2, NR1D2, ZNF227, XRN2, SASS6, PPP1CC, ZMPSTE24, SCAMP1, IPO11, TSN, SOCS4, UBXN7, GRPEL2, RPS11, WAPL, UBE3A, RLIM, G2E3, LZIC, UBE2K, BTF3L4P2, NUP133, PHIP, AK2,
NACA, CTNNB1, HNRNPR, MMGT1, NUP153, CCNI, ADD3, MRPL19, FAR1, ADSS2, RIF1, ACTL6A, RPS27, ARHGAP29, CAND1, GOLGA5, VEZF1, NOL11, LARP4, ZNF845, ATP6V1A, ARPP19, LIN9, TNKS2, RBAK,
RPS3A, VKORC1L1, DDI2, HMGN2, ZNF107, ARL5B, EPC2, CNBP, PELI1, EEF1G, MEX3C, BTG3, ELMOD2, EIF4G2, SEPTIN2, RBM12B, HMGN4, RAB10, HNRNPC, RYBP, FHIP2A, SPIN1, SNX16, PUM2, FANCF,
NAP1L1, PCNP, FEM1B, PIK3CA, ZFYVE9, WDFY1, EFCAB14, GLO1, PRIM2, SMU1, LMBR1, TMED10, CD47, ZMYM2, CEBPG, ZFR, NEDD1, WDR26, ZNF623, MOB1B, NT5C2, WDR5B, RPL39, GNAQ, BUD31P2
